Structure: forelimb digit 4 phalanx
Species: Mus musculus
Database: Alliance of Genome Resources curated wild-type expression
Identifier: EMAPA:19119
Parent terms: is a forelimb phalanx; part of forelimb digit 4
Aspect: anatomical structure

Genes expressed here (13):
- Cthrc1 (collagen triple helix repeat containing 1): (TS23, RNA in situ) PMID:21267068
- Ism1 (isthmin 1, angiogenesis inhibitor): (TS23, RNA in situ) PMID:21267068
- Serinc5 (serine incorporator 5): (TS23, RNA in situ) PMID:21267068
- Tut7 (terminal uridylyl transferase 7): (TS23, RNA in situ) PMID:21267068
- Col9a1 (collagen, type IX, alpha 1): (TS23, RNA in situ) PMID:21267068
- Tgif2 (TGFB-induced factor homeobox 2): (TS23, RNA in situ) PMID:21267068
- Synpo (synaptopodin): (TS23, RNA in situ) PMID:21267068
- Slc27a1 (solute carrier family 27 (fatty acid transporter), member 1): (TS23, RNA in situ) PMID:21267068
- Ndrg2 (N-myc downstream regulated gene 2): (TS23, RNA in situ) PMID:21267068
- Prickle1 (prickle planar cell polarity protein 1): (TS23, RNA in situ) PMID:21267068
- Tgfbi (transforming growth factor, beta induced): (TS23, RNA in situ) PMID:21267068
- Podn (podocan): (TS23, RNA in situ) PMID:21267068
- Hoxa13 (homeobox A13): (TS23, RNA in situ) PMID:21267068
